# GLI3 (GLI family zinc finger 3)

Organism: Homo sapiens
Source: ChEA3 tissue library, all tissues
Content: genes co-expressed with the factor in samples of this tissue

Co-expressed genes (300):
SDK2, FOXG1, COL4A6, CDON, COL4A5, BOC, VANGL2, CDH2, EFNB2, PRDM16, FZD2, LHX2, FZD3, LIX1, POU3F3, SOX3, IL17RD, CREB5, EPHA7, SFRP1, PHIP, TLE1, GAS1, SP8, ZNF608,
GLI2, MDK, MID1, SALL2, CACHD1, ADGRL2, TMEM47, EFNB1, WSCD1, COL2A1, CHD7, PRTG, ZFHX4, ZNF521, TPBG, SOX1, MYH10, TENM3, EFS, OTX1, PTN, TSPAN18, MPDZ, FGFR1, LRP2,
RCOR2, BTBD17, SMO, SALL3, PTPN13, MEGF10, FBXL7, ENAH, FZD8, SEC63, CSRP2, SYNE2, NFATC4, SOX21, HMGA2, SKIDA1, EPHA4, ZIC4, PLCH1, ZNF618, PLEKHG1, CRB2, LRRN1, ZNF423, TLE4,
SOX12, GCFC2, COL11A1, SCUBE1, CTD-2195M15.1, MPPED2, CNTFR, HS6ST2, HNRNPA1, NR2E1, SEPTIN11, FIGN, PTPRS, TENM4, SOX2, IGF2BP2, MAGED2, SH3RF1, PTGFRN, ZIC1, MOXD1, PTPRZ1, NYNRIN, HNRNPA0, IGFBP2,
EMILIN3, FAM86B1, COL26A1, FEZF2, SORCS1, NDST4, AGO1, TMSB15A, FAM171B, NLGN2, ADAMTS7, GPC6, TEAD2, QKI, MFAP2, NCBP3, PLEKHG4B, SALL1, TTBK2, ZFTA, FAT4, NINL, HIP1, DOK5, OSGEPL1,
ZIC2, CBX5, SHROOM3, TRIM24, STOX2, TSPAN6, CNN3, BCL9, RP11-492I2.1, MARCHF6, TTYH1, SOX9, NEO1, JAM3, FAM181A, HMGCS1, SIX5, PLEKHA8, ZIC5, WEE1, GREB1L, NR2F1, DCHS1, EMX1, CCDC160,
BLMH, PCDHB14, CPXM1, TMEM98, RAI14, MMS22L, ZNF532, CHEK1, TRIM45, SLIT2, SOX5, FGFR2, ZNF462, ETV5, SEMA5B, NXN, RP3-497J21.1, CCND2, SNCAIP, CENPV, IGLON5, GLYATL1P2, SRGAP3, MAGED4B, CTBP2,
MEX3A, ZNF738, EML1, SEPTIN2, NEDD4L, IGSF11, NOTCH3, MTX3, ZNF766, CDH4, TSPAN5, WASF3, FUT9, ZNF615, DAB1, SFRP2, CCDC74A, GULP1, ZIC3, PAX3, GPSM1, RPS15AP38, MIR1915HG, SH3PXD2B, DLK1,
AGPAT4, ARHGAP21, FOXRED2, ZNRF3, DDAH2, IGF2BP1, IGDCC3, ILDR2, IGDCC4, MAGI1, AUTS2, CCDC8, MACROH2A2, SMOC1, AIF1L, BBS4, PTPRG, FAM182B, RFX4, LUC7L3, FBN3, RCN1, RPA2, GALNT16, LRRC3B,
MAGED1, CNTNAP2, FGFBP3, PHLPP1, DACH1, TCF7L1, PLPP3, NAP1L1, RFX3, EXTL3, PRRC2B, IFT81, ADGRA3, ARVCF, NES, PSAT1, MARCKSL1, RSPO1, ACTG1, PTBP2, KLHDC8A, MEST, ZNF730, LLGL1, SCRN1,
MAP4K5, YWHAE, ZNF219, CDH20, PBRM1, LRP6, CA14, ALDH7A1, KIRREL1, NLGN3, DPYSL4, MYEF2, LRRC4B, DCAF12L2, TP53BP1, TIMELESS, CEP162, SMARCC1, RP11-874G11.1, MEIS2, ZMYM3, CORO2B, TIA1, WLS, DDX47,
CENPF, NAV1, MARCKS, SPRY1, SMAD5, KLHL23, TNRC6A, CCDC150, CBX1, NCKAP5, JAM2, SDK1, NLGN1, PCDH19, RP3-363L9.1, CTNND2, RP3-472M2.2, COL9A1, NASP, TMEM97, DPY19L3, WNT2B, TSPAN11, TPM1, TET1
